# Hyponatremia

Organism: Homo sapiens
Source: Rat Genome Database disease ontology annotations
Evidence codes: EXP inferred from experiment; IAGP association of genotype and phenotype; IDA direct assay; IEP expression pattern; ISO sequence orthology

Deficiency of sodium in the blood; salt depletion. (Dorland, 27th ed)

Genes annotated directly (29):
- AP1S1 (adaptor related protein complex 1 subunit sigma 1): IAGP from ClinVar PMID:19057675
- AVP (arginine vasopressin): EXP from CTD PMID:6920297; IDA PMID:12590641
- AVPR2 (arginine vasopressin receptor 2): IAGP from ClinVar PMID:15872203
- CDAN1 (codanin 1): IAGP from ClinVar PMID:25741868
- CFTR (CF transmembrane conductance regulator): IAGP from ClinVar PMID:1284541; IAGP from ClinVar PMID:12955726; IAGP from ClinVar PMID:16199547
- CLCNKB (chloride voltage-gated channel Kb): IAGP from ClinVar PMID:17185149
- CYP11A1 (cytochrome P450 family 11 subfamily A member 1): IAGP from ClinVar; IAGP from ClinVar PMID:15507506
- CYP11B1 (cytochrome P450 family 11 subfamily B member 1): IAGP from ClinVar PMID:25741868
- CYP11B2 (cytochrome P450 family 11 subfamily B member 2): IAGP from ClinVar PMID:12788848; IAGP from ClinVar PMID:15240589
- CYP21A2 (cytochrome P450 family 21 subfamily A member 2): IAGP from ClinVar PMID:20080860; IAGP from ClinVar PMID:25741868
- EP300 (EP300 lysine acetyltransferase): IAGP from ClinVar PMID:25741868
- GALT (galactose-1-phosphate uridylyltransferase): IAGP from ClinVar PMID:10070616
- GIGYF1 (GRB10 interacting GYF protein 1): IAGP from ClinVar PMID:25741868
- GYS2 (glycogen synthase 2): IAGP from ClinVar PMID:16199547
- HMBS (hydroxymethylbilane synthase): IAGP from ClinVar PMID:25741868
- IFNG (interferon gamma): EXP from CTD PMID:3091246
- NF1 (neurofibromin 1): IAGP from ClinVar PMID:11292340
- NNT (nicotinamide nucleotide transhydrogenase): IAGP from ClinVar
- NPPB (natriuretic peptide B): IEP PMID:21808206
- OXT (oxytocin/neurophysin I prepropeptide): EXP from CTD PMID:19397503
- PIGK (phosphatidylinositol glycan anchor biosynthesis class K): IAGP from ClinVar PMID:25741868
- REN (renin): ISO PMID:25841323
- RYR1 (ryanodine receptor 1): IAGP from ClinVar PMID:16199547; IAGP from ClinVar PMID:18253926
- SLC26A3 (solute carrier family 26 member 3): IAGP from ClinVar PMID:21394828; IAGP from ClinVar PMID:25741868
- TAPT1 (transmembrane anterior posterior transformation 1): IAGP from ClinVar PMID:25741868
- TMCO1 (transmembrane and coiled-coil domains 1): IAGP from ClinVar PMID:20018682
- TMEM70 (transmembrane protein 70): IAGP from ClinVar PMID:17576681
- TRPV4 (transient receptor potential cation channel subfamily V member 4): EXP from CTD PMID:19666518; IAGP from OMIM
- XYLT2 (xylosyltransferase 2): IAGP from ClinVar PMID:25741868; IAGP from ClinVar PMID:26027496

Identifier: DOID:9006635
Synonyms: Hyponatremias
Parent terms: is a Water-Electrolyte Imbalance
